Organism: Macaca mulatta
Source: Gene Ontology annotations
Aspect: biological process
Evidence codes: IEA electronic annotation

Genes annotated directly: involved in, IEA (12):
- ISL1 (ISL LIM homeobox 1)
- RIPPLY3 (ripply transcriptional repressor 3)
- SIX4 (SIX homeobox 4)
- PLXNA2 (plexin A2)
- HOXA2 (homeobox A2)
- SIX1 (SIX homeobox 1)
- FOXI3 (forkhead box I3)
- GATA3 (GATA binding protein 3)
- TBX2 (T-box transcription factor 2)
- BMP7 (bone morphogenetic protein 7)
- NKX3-1 (NK3 homeobox 1)
- PTCH1 (patched 1)

Further genes annotated to more specific terms (9):
EDNRA BMPR1A EDN1 HES1 TGFB2 BMPR2 BMP4 FOLR1 NOG

GO term: pharyngeal system development
The process whose specific outcome is the progression of the pharyngeal system over time, from its formation to the mature structure. The pharyngeal system is a transient embryonic complex that is specific to vertebrates. It comprises the pharyngeal arches, bulges of tissues of mesoderm and neural crest derivation through which pass nerves and pharyngeal arch arteries. The arches are separated internally by pharyngeal pouches, evaginations of foregut endoderm, and externally by pharyngeal clefts, invaginations of surface ectoderm. The development of the system ends when the structure it contributes to are forming: the thymus, thyroid, parathyroids, maxilla, mandible, aortic arch, cardiac outflow tract, external and middle ear.
Identifier: GO:0060037
Parent terms: is a system development; is a animal gross anatomical part developmental process; part of chordate embryonic development
Child terms with annotated genes: pharyngeal arch artery morphogenesis (9)
